microRNA set: regulation of calcineurin-mediated signaling (GO:0106056)
Species: Mus musculus
Database: miEAA, GO Annotations indirect mature

microRNAs (9):
mmu-miR-466q, mmu-miR-669c-3p, mmu-miR-1306-5p, mmu-miR-467f, mmu-let-7b-5p, mmu-miR-466f-3p, mmu-miR-329-3p, mmu-miR-362-3p, mmu-miR-8103
